# ligand-gated monoatomic cation channel activity

Organism: Rattus norvegicus
Source: Gene Ontology annotations
Aspect: molecular function
Evidence codes: IDA direct assay; IEA electronic annotation; ISO sequence orthology

Enables the transmembrane transfer of an inorganic cation by a channel that opens when a specific ligand has been bound by the channel complex or one of its constituent parts.

Genes annotated directly (3):
- Gria2 (glutamate ionotropic receptor AMPA type subunit 2): enables, IDA (has input sodium(1+); has output sodium(1+)) PMID:11773314
- Best2 (bestrophin 2): enables, IEA; ISO
- P2rx4 (purinergic receptor P2X 4): enables, ISO

Further genes annotated to more specific terms (121):
Abcc9 Ano1 Ano10 Ano6 Aqp1 Asic1 Asic2 Asic3 Asic4 Asic5 Bnip1 Calhm1 Catsper1 Catsper2 Catsper4 Ccdc51 Chrna1 Chrna10 Chrna2 Chrna3 Chrna4 Chrna5 Chrna6 Chrna7 Chrna9
Chrnb1 Chrnb2 Chrnb3 Chrnb4 Chrnd Chrne Chrng Cnga1 Cnga2 Cnga3 Cnga4 Cngb1 Cngb3 Gria1 Gria3 Grik1 Grik2 Grik3 Grik4 Grik5 Grin1 Grin2a Grin2b Grin2d Hcn1
Hcn2 Hcn4 Htr3a Htr3b Itpr1 Itpr2 Itpr3 Kcne2 Kcnh2 Kcnh3 Kcnh4 Kcnh6 Kcnh7 Kcnj1 Kcnj10 Kcnj11 Kcnj12 Kcnj13 Kcnj14 Kcnj15 Kcnj16 Kcnj2 Kcnj3 Kcnj4 Kcnj5
Kcnj6 Kcnj8 Kcnj9 Kcnk1 Kcnk18 Kcnma1 Kcnmb1 Kcnmb2 Kcnmb3 Kcnmb4 Kcnn1 Kcnn2 Kcnn3 Kcnn4 Kcnt1 Kcnt2 Mcoln1 Mcoln3 P2rx1 P2rx2 P2rx3 P2rx5 P2rx6 P2rx7 Pex5l
Pkd1l3 Pkd2l1 Ryr1 Ryr2 Ryr3 Scnn1a Scnn1b Scnn1g Tmem63a Tmem63b Tmem63c Tpcn1 Tpcn2 Trpa1 Trpc3 Trpm2 Trpm4 Trpm5 Trpm8 Trpv1 Trpv6

Identifier: GO:0099094
Parent terms: is a monoatomic cation channel activity; is a ligand-gated monoatomic ion channel activity
Child terms with annotated genes: extracellularly ATP-gated monoatomic cation channel activity (7); intracellularly cyclic nucleotide-activated monoatomic cation channel activity (11); calcium-activated cation channel activity (26); intracellular sodium-activated potassium channel activity (2); inward rectifier potassium channel activity (27); ligand-gated sodium channel activity (17); acetylcholine-gated monoatomic cation-selective channel activity (16); serotonin-gated monoatomic cation channel activity (2); mitochondrial ATP-gated potassium channel activity (1); chloride-activated potassium channel activity (2); intracellularly phosphatidylinositol-3,5-bisphosphate-gated monatomic cation channel activity (3); ligand-gated calcium channel activity (28)
